PFOCR Pathway Figure Associations 2024
Organism: Homo sapiens
Source: Harmonizome
Sets of genes/proteins extracted from pathway figures in research publications using optical character recognition, updated for 2024

## PMC11203986__F8
NAP1L1-associated pathway (Pathway Figure Optical Character Recognition, )
Genes: CCND1, CDK4, CDK6, HDGF, NAP1L1

## PMC10706706__F6
DEGs expression pattern diagram of JA biosynthetic pathway in mustard leaves after beet armyworm larvae chewing (Pathway Figure Optical Character Recognition, )
Genes: AOC2, AOC3, LOX

## PMC3198803__F5
CcpA Ensures Optimal Metabolic Fitness of Streptococcus pneumoniae (Pathway Figure Optical Character Recognition, )
Genes: GAL, NOD2, PTS, TBP

## PMC10838672__F4
Wnt on and Wnt off state of Wnt/B‐catenin signaling pathway and therapeutic strategies based on them (Pathway Figure Optical Character Recognition, )
Genes: APC, CTNNB1, GSK3B, LRP5, LRP6

## PMC10572723__F3
Interacting compounds and PTMs of PPARG that regulate its function in the endothelium (Pathway Figure Optical Character Recognition, )
Genes: CTNNB1, EGFR, FOXO1, PIAS1

## PMC2586109__F1
Protein kinase C isozymes as therapeutic targets for treatment of human cancers (Pathway Figure Optical Character Recognition, )
Genes: APC, CTNNB1, GSK3B, RAC1, TGFBR2

## PMC3219972__F3
Effect of carbon exchange and reversibility constraints (Pathway Figure Optical Character Recognition, )
Genes: ADA, CPD, EDA

## PMC10527328__F1
Exploring the Molecular Landscape of Myelofibrosis, with a Focus on Ras and Mitogen-Activated Protein (MAP) Kinase Signaling (Pathway Figure Optical Character Recognition, )
Genes: BRAF, CALR, CBL, GRB2, MPL, NF1

## PMC11121563__F2
Non-Coding RNA as Biomarkers and Their Role in the Pathogenesis of Gastric Cancer—A Narrative Review (Pathway Figure Optical Character Recognition, )
Genes: EMP1, FOXO3, LIFR, PTEN

## PMC10991391__F2
Integrin receptors influence cellular metabolism through ECM sensing (Pathway Figure Optical Character Recognition, )
Genes: LPIN1, MTOR, RHO, TRIM21

## PMC2666503__F1
F igure 1.– (Pathway Figure Optical Character Recognition, )
Genes: FRS2, GAB1, GRB2

## PMC10620037__F3
IL-37 inhibits liver fibrosis (Pathway Figure Optical Character Recognition, )
Genes: ID1, SMAD1, SMAD3, TBR1

## PMC1553197__F8
Model of CISK-mediated inhibition of CXCR4 sorting and degradation (Pathway Figure Optical Character Recognition, )
Genes: CXCL12, CXCR4, PDK1, PI3

## PMC2663816__F1
Single-Cell Profiling Reveals the Origin of Phenotypic Variability in Adipogenesis (Pathway Figure Optical Character Recognition, )
Genes: CA1, DES, RS1

## PMC2172900__F9
A model of how the Tor1/2 and Lst8 proteins affect amino acid biosynthesis and Gap1p sorting (Pathway Figure Optical Character Recognition, )
Genes: IDH1, IDH2, MKS1

## PMC10558228__F3
NLRP3 signaling pathway and targets of inhibitors against neuroinflammation in AD (Pathway Figure Optical Character Recognition, )
Genes: GSDMD, NLRP3, TLR4

## PMC10816399__F2
IL-6R interaction with gp130 for Stat3-mediated inflammatory target gene expression (Pathway Figure Optical Character Recognition, )
Genes: IGF1, MMP1, SOCS1, SOCS3, STAT3

## PMC3175751__F2
Schematic Overview of Nodal and Cripto-1 Signaling Pathways (Pathway Figure Optical Character Recognition, )
Genes: NODAL, SMAD2, SMAD3, SMAD4, SRC

## PMC1952166__F1
Signaling cascades required for TCR-mediated integrin activation (Pathway Figure Optical Character Recognition, )
Genes: CDC42, ITK, LAT, MST1, PLCG1

## PMC10506215__F3
PTM of PGK1, including acetylation, phosphorylation, ubiquitination and O-GlcNAcylation (Pathway Figure Optical Character Recognition, )
Genes: HDAC3, MTOR, PGK1

## PMC1538848__F3
Expression data analysis and visualization on the PANTHER website (Pathway Figure Optical Character Recognition, )
Genes: FER, IDE, LAT

## PMC10374743__F2
Warburg effect: a score for many instruments in the concert of cancer and cancer niche cells (Pathway Figure Optical Character Recognition, )
Genes: GAPDH, HK2, LDHA, PFKFB3

## PMC11050257__F5
MYC protein and its signaling pathway (Pathway Figure Optical Character Recognition, )
Genes: APC, GSK3B, MAX, MYC

## PMC10873211__F9
Nasal Administration of bFGF-Loaded Nanoliposomes Attenuates Neuronal Injury and Cognitive Deficits in Mice with Vascular Dementia Induced by Repeated Cerebral Ischemia‒Reperfusion (Pathway Figure Optical Character Recognition, )
Genes: BAX, KEAP1, NQO1

## PMC10137218__F4
WNK kinases regulate HCO3− versus Cl− secretion across human airway epithelia (Pathway Figure Optical Character Recognition, )
Genes: ASL, OSR1, WNK1, WNK2

## PMC10986035__F5
Pattern diagram for the role of NCAPD3 in NSCLC cell proliferation and apoptosis (Pathway Figure Optical Character Recognition, )
Genes: BAX, CDK4, IGF1, NCAPD3

## PMC11312265__F1
Molecular mechanisms of inhibited and activated canonical Wnt/Beta-catenin signaling pathway (Pathway Figure Optical Character Recognition, )
Genes: APC, CTNNB1, LRP5, LRP6

## PMC3180107__F2
Molecular mechanism of autophagy and its role in cell death and survival (Pathway Figure Optical Character Recognition, )
Genes: ATG13, BAD, MTOR, UVRAG

## PMC10433440__F6
(A and B) Illustration of classical and non-classical Wnt/Beta-catenin signaling pathways (Pathway Figure Optical Character Recognition, )
Genes: APC, CTNNB1

## PMC10907606__F8
Hypothetical model showing the role of OAT in IPF pathogenesis (Pathway Figure Optical Character Recognition, )
Genes: OAT, PRODH, SMAD2, SMAD3, SMAD4

